Set: MP_PROSTATE_GLAND_HYPERPLASIA
Species: Mus musculus
Database: MSigDB 2026.2.Mm, Mammalian Phenotype Ontology
Description: increase in the number of normal cells in normal arrangement in the prostate gland, typically resulting in increased size
Exact source: MP:0000659

Members (5):
- Elac2 (elaC ribonuclease Z 2)
- Wdr77 (WD repeat domain 77)
- Cyp19a1 (cytochrome P450, family 19, subfamily a, polypeptide 1)
- Tmprss11a (transmembrane protease, serine 11a)
- Scrib (scribbled planar cell polarity)
